Organism: Homo sapiens
Source: Enrichr library Rare Diseases GeneRIF Gene Lists
Set type: genes associated with a disease
Resource: https://www.ncbi.nlm.nih.gov/gene/about-generif

Genes (42):
BMI1, BRCA1, CPB2, DVL1, F10, F11, F12, F2, F5, F7, F8, F9, GCKR, GSN, HIF1A, HLA-DQA1, HSPA4, IGF1R, JUN, KLKB1, KNG1, MIR143, MTHFR, NAPA, NFIA,
NFKB1, NR2F2, NRP2, PAX6, PLA2G4A, PRDX3, PROC, SIRT7, SOCS1, SOST, TCF7L2, TGFA, THBD, TIPE2, TSC22D3, VIL1, WNT7A

Set: Plasma thromboplastin antecedent deficiency
